Organism: Homo sapiens
Source: GenCC gene-disease validity submissions

Genes (2):
- HECTD1 (HECT domain E3 ubiquitin protein ligase 1): limited (autosomal dominant, Ambry Genetics)
- SHROOM3 (shroom family member 3): strong (autosomal dominant, G2P) PMID:25805808

Disease: neural tube defect
Identifier: MONDO:0018075
